Gene list: Pyruvate dehydrogenase E3 deficiency ORPHA:2394
Species: Homo sapiens
Database: Enrichr library Orphanet Augmented 2021
Set type: genes associated with a disease
Resource: http://www.orphadata.org/

Genes (101):
COPS2, PLRG1, AK6, RIOK2, TIPRL, ZC3H15, IMMT, TRMT10C, IARS2, CCDC47, PRDX3, MRPL50, PSMA3, MTX2, MRPL39, UQCRC2, DRG1, EIF2S1, SSB, MRPL47, VPS26A, PSMA1, GHITM, PDHA1, SMIM30,
SUCLA2, PSMD1, METAP2, PMPCB, MTCH2, MRPL19, VTA1, FH, VDAC3, POMP, ATP5F1B, MRPS35, TIMM17A, CHCHD3, NAA20, DLAT, TFB2M, ASNSD1, STRAP, ATP5F1C, PSMD12, BCAS2, CCT8, VBP1, MMADHC,
AIMP1, PSMA4, MRPL32, POLR2K, NAA50, MDH1, RARS1, EPRS1, PSMD14, COPS4, MRPL1, ATP5PB, DDX1, GLO1, LARP4, DENR, MTIF2, VDAC2, GGCT, SNX4, CYCS, NDUFAB1, MRPS22, ABCE1, ACADM,
UCHL5, DLD, MRPL35, SRP54, SRP9, TIMM23, GFM1, MRPL13, PAIP1, PSMC6, HSPA9, FKBP3, PEX3, PRELID3B, CNIH1, MRPL15, TSN, NDUFV2, PSMA2, NARS1, RPF2, OLA1, PSMC2, DPM1, GFM2,
PDHX
